Organism: Mus musculus
Source: miEAA, miRTarBase mature

microRNAs (3):
- mmu-miR-129-5p
- mmu-miR-328-3p
- mmu-miR-686

microRNA set: Lig4
